# larval intersegmental nerve branch ISNb of A1-7

Organism: Drosophila melanogaster
Source: FlyBase phenotype annotations (phenotypic class, or the anatomical structure affected)

A ventral branch of the intersegmental nerve of segments A1-7 that exits the ventral nerve cord through the anterior root of the intersegmental nerve. Its branching point is dorsal to that of ISNd. It consists mostly of motorneuron axons whose soma is located in the next anterior segment, which innervate various ventral somatic muscles including muscles VO1-3 and VL1.

Genes whose perturbation gives this phenotype (44):
- Cdk5alpha (Cdk5 activator-like protein): Cdk5α<5D> (embryonic stage) PMID:17368005; Cdk5α<20C> (embryonic stage) PMID:17368005
- SelR (Selenoprotein R): SelR<UAS.cHa> PMID:24212093
- frac (faulty attraction): frac<Δ1> (embryonic stage) PMID:21471368; frac<Δ2> (embryonic stage) PMID:21471368
- ckn (caskin): ckn<D.Q593stop> (embryonic stage) PMID:21430143; ckn<L.Q34stop> (embryonic stage) PMID:21430143; ckn<F.Q402stop> (embryonic stage) PMID:21430143; 5 more
- kermit (kermit): kermit<ex31> (embryonic stage) PMID:24284209
- caps (capricious): caps<65.2> PMID:18817735
- unc-104 (uncoordinated-104): unc-104<170> PMID:17643120; unc-104<160> PMID:17643120; unc-104<52> PMID:17643120; 2 more
- haf (hattifattener): haf<e02960> (embryonic stage 17) PMID:18817735; haf<LL01240> (embryonic stage 17) PMID:18817735; haf<e04649> (embryonic stage 17) PMID:18817735
- trio (trio): trio<123.4> (embryonic stage) PMID:28087633
- pbl (pebble): pbl<09645> PMID:23177958; pbl<KG07669> PMID:23177958
- PlexB (Plexin B): PlexB<KG00878> (embryonic stage) PMID:23028146; PlexB<KG00878> (embryonic stage) PMID:27637927
- for (foraging): for<20-29> (embryonic stage) PMID:27098704
- Mp (Multiplexin): Mp<ΔC12-25> PMID:19469789; Mp<ΔN4-11> PMID:19469789
- Mmp1 (Matrix metalloproteinase 1): Mmp1<Q112stop> PMID:18045838
- dpr10 (defective proboscis extension response 10): dpr10<14-5> PMID:36271407; dpr10<MI03557-TG4.1> PMID:36271407
- Abi (Abelson interacting protein): Abi<KO> (embryonic stage) PMID:28087633
- mir-8 (mir-8 stem loop): mir-8<Δ> (embryonic stage) PMID:25135978
- Lar (Leukocyte-antigen-related-like): Lar<5.5> (embryonic stage) PMID:21430143
- lola (longitudinals lacking): lola<T38-1> (embryonic stage) PMID:27098704; lola<KO.L> (embryonic stage) PMID:29212035; lola<F.stop> (embryonic stage) PMID:29212035; 1 more
- Gyc76C (Guanylyl cyclase at 76C): Gyc76C<KG03723ex173> (embryonic stage) PMID:24284209
- cher (cheerio): cher<EPSΔ5> (embryonic stage) PMID:28894005; cher<Q1042X> (embryonic stage) PMID:28894005; cher<1> (embryonic stage) PMID:28894005
- EndoGI (Endonuclease G inhibitor): EndoGI<cwk> PMID:21055464
- trn (tartan): trn<28.4> PMID:18817735; trn<S064117> PMID:18817735
- Mmp2 (Matrix metalloproteinase 2): Mmp2<W307stop> (embryonic stage) PMID:21471368; Mmp2<W307stop> PMID:18045838
- Nrg (Neuroglian): Nrg<l7> (embryonic stage) PMID:25135978; Nrg<l4> (embryonic stage) PMID:25135978
- NetB (Netrin-B): NetB<GS1029> PMID:18817735
- HGTX (HGTX): HGTX<UAS.cSa> PMID:19232326
- DAAM (Dishevelled Associated Activator of Morphogenesis): DAAM<Ex4> (embryonic stage) PMID:35563792
- foi (fear-of-intimacy): foi<C887> (embryonic stage) PMID:27068109
- N (Notch): N<l1N-ts1> (heat sensitive) PMID:21246649
- nocte (no circadian temperature entrainment): nocte<d07154> (embryonic stage) PMID:36271407; nocte<d07154> PMID:36271407; nocte<1> PMID:36271407
- LIMK1 (LIM domain kinase 1): LIMK1<EY08757> (embryonic stage) PMID:21471368
- Abl (Abl tyrosine kinase): Abl<4> (embryonic stage) PMID:28087633
- RhoGAPp190 (Rho GTPase activating protein p190): RhoGAPp190<2> PMID:23177958
- vari (varicose): vari<327> (embryonic stage) PMID:28894005
- Sema1a (Semaphorin 1a): Sema1a<k13702> PMID:23177958; Sema1a<k13702> (embryonic stage) PMID:23028146; Sema1a<k13702> (embryonic stage) PMID:28894005
- daw (dawdle): daw<3> PMID:19241394; daw<Δ1> PMID:19241394
- Oli (Olig family): Oli<Δ9> (embryonic stage) PMID:22796650
- tutl (turtle): tutl<ex383> PMID:19686588; tutl<01085> PMID:19686588; tutl<k14703> PMID:19686588
- 14-3-3epsilon (14-3-3epsilon): 14-3-3ε<j2B10> PMID:22500634; 14-3-3ε<18A2> PMID:22500634
- repo (reversed polarity): repo<03702> PMID:20808815
- trol (terribly reduced optic lobes): trol<null> (embryonic stage) PMID:23028146; trol<8> (embryonic stage) PMID:23028146
- NT1 (Neurotrophin 1): NT1<41> PMID:19018662
- SCAR (SCAR): SCAR<Δ37> (embryonic stage) PMID:28087633

Identifier: FBbt:00007326
Synonyms: ISNb; SNb
Parent terms: is a larval abdominal nerve; part of larval abdominal intersegmental nerve
